Organism: Macaca mulatta
Source: Gene Ontology annotations
Aspect: biological process
Evidence codes: IEA electronic annotation; ISS sequence or structural similarity

Genes annotated directly (3):
- SOX9 (SRY-box transcription factor 9): involved in, IEA; ISS
- SOX8 (SRY-box transcription factor 8): involved in, IEA
- FOXD1 (forkhead box D1): involved in, IEA

Further genes annotated to more specific terms (1):
- NOG (noggin)

GO term: positive regulation of kidney development
Any process that increases the rate, frequency or extent of kidney development. Kidney development is the process whose specific outcome is the progression of the kidney over time, from its formation to the mature structure. The kidney is an organ that filters the blood and excretes the end products of body metabolism in the form of urine.
Identifier: GO:0090184
Parent terms: is a positive regulation of developmental process; is a positive regulation of multicellular organismal process; is a regulation of kidney development
Regulates: positively regulates kidney development
Child terms with annotated genes: renal vesicle induction (2); positive regulation of glomerulus development (1)
